# plasminogen deficiency type I

Organism: Rattus norvegicus
Source: Rat Genome Database disease ontology annotations
Evidence codes: ISO sequence orthology

A syndrome characterized by decreased serum plasminogen activity, decreased plasminogen antigen levels, and chronic mucosal pseudomembranous lesions typically manifesting as ligneous conjunctivitis that has material basis in homozygous or compound heterozygous mutation in PLG on chromosome 6q26.

Genes annotated directly (1):
- Plg (plasminogen): ISO from CTD; ISO from OMIM; ISO from ClinVar PMID:15269832

Identifier: DOID:0111592
Synonyms: plasminogen deficiency, type 1
Parent terms: is a autosomal recessive disease; is a syndrome; is a conjunctivitis; is a Genetic Skin Diseases
